Gene set: endopeptidase inhibitor activity (GO:0004866)
Species: Drosophila melanogaster
Database: FlyEnrichr library GO Molecular Function 2018
Set type: genes annotated to a Gene Ontology molecular function

Genes (50):
- Acp62F (Accessory gland protein 62F)
- Acp76A (Accessory gland protein 76A)
- Bruce (BIR repeat containing ubiquitin-conjugating enzyme)
- cer (crammer)
- CG10031 (uncharacterized protein)
- CG13748 (uncharacterized protein)
- CG15418 (uncharacterized protein)
- CG17380 (uncharacterized protein)
- CG31515 (uncharacterized protein)
- CG34276 (uncharacterized protein)
- CG3604 (uncharacterized protein)
- CG42486 (uncharacterized protein)
- CG42827 (uncharacterized protein)
- CG43165 (uncharacterized protein)
- CG43366 (uncharacterized protein)
- CG44008 (uncharacterized protein)
- Diap1 (Death-associated inhibitor of apoptosis 1)
- IM33 (Immune induced molecule 33)
- Kaz-m1 (Kazal-type protease inhibitor m1)
- nec (necrotic)
- REG (Proteasome regulator gamma)
- Sfp23F (Seminal fluid protein 23F)
- Spn100A (Serpin 100A)
- Spn27A (Serpin 27A)
- Spn28B (Serpin 28B)
- Spn28Da (Serpin 28Da)
- Spn28Db (Serpin 28Db)
- Spn28Dc (Serpin 28Dc)
- Spn28F (Serpin 28F)
- Spn31A (Serpin 31A)
- Spn38F (Serpin 38F)
- Spn42Da (Serpin 42Da)
- Spn42Db (Serpin 42Db)
- Spn42Dc (Serpin 42Dc)
- Spn42Dd (Serpin 42Dd)
- Spn42De (Serpin 42De)
- Spn43Aa (Serpin 43Aa)
- Spn43Ab (Serpin 43Ab)
- Spn43Ad (Serpin 43Ad)
- Spn47C (Serpin 47C)
- Spn53F (Serpin 53F)
- Spn55B (Serpin 55B)
- Spn75F (Serpin 75F)
- Spn77Ba (Serpin 77Ba)
- Spn77Bb (Serpin 77Bb)
- Spn77Bc (Serpin 77Bc)
- Spn85F (Serpin 85F)
- Spn88Ea (Serpin 88Ea)
- Spn88Eb (Serpin 88Eb)
- Timp (Tissue inhibitor of metalloproteases)
